# gliogenesis

Organism: Drosophila melanogaster
Source: Gene Ontology annotations
Aspect: biological process
Evidence codes: IBA biological aspect of ancestor; IEA electronic annotation; IEP expression pattern; IGI genetic interaction; IMP mutant phenotype

The process that results in the generation of glial cells. This includes the production of glial progenitors and their differentiation into mature glia.

Genes annotated directly (4):
- bnb (bangles and beads): involved in, IEP PMID:12091301
- gcm (glial cells missing): involved in, IGI with gcm2 PMID:11532931; IMP PMID:11532931; IMP PMID:17654713; IBA
- retn (retained): involved in, IMP PMID:12620977
- gcm2 (gcm2): involved in, IBA

Genes annotated directly: involved in, IEA (4):
Delta, N, Ser, wry

Further genes annotated to more specific terms (75):
- amn (amnesiac)
- bdl (borderless)
- bnl (branchless)
- btl (breathless)
- cas (castor)
- cno (canoe)
- Cont (Contactin)
- cora (coracle)
- crn (crooked neck)
- CSN5 (COP9 signalosome subunit 5)
- Dr (Drop)
- dup (double parked)
- eag (ether a go-go)
- egr (eiger)
- ey (eyeless)
- fog (folded gastrulation)
- fra (frazzled)
- fzr (fizzy-related)
- Galphai (G protein alpha subunit i)
- Galphao (G protein alpha subunit o)
- gish (gilgamesh)
- Gli (Gliotactin)
- hh (hedgehog)
- hkb (huckebein)
- how (held out wings)
- htl (heartless)
- ine (inebriated)
- jing (jing)
- kune (kune-kune)
- kuz (kuzbanian)
- loco (locomotion defects)
- Mdr65 (Multi drug resistance 65)
- mir-8 (mir-8 stem loop)
- moody (moody)
- nej (nejire)
- NetA (Netrin-A)
- NetB (Netrin-B)
- Nf1 (Neurofibromin 1)
- not (non-stop)
- Nrg (Neuroglian)
- nrv2 (nervana 2)
- Nrx-IV (Neurexin IV)
- numb (numb)
- orion (orion)
- pasi1 (pasiflora 1)
- pasi2 (pasiflora 2)
- pck (pickel)
- Pex1 (Peroxin 1)
- poe (purity of essence)
- pros (prospero)
- Pvf1 (PDGF- and VEGF-related factor 1)
- Pvf2 (PDGF- and VEGF-related factor 2)
- Pvf3 (PDGF- and VEGF-related factor 3)
- Pvr (PDGF- and VEGF-receptor related)
- pyr (pyramus)
- Rac1 (Rac1)
- rau (rau)
- repo (reversed polarity)
- Rho1 (Rho1)
- salm (spalt major)
- Sdc (Syndecan)
- sinu (sinuous)
- sli (slit)
- so (sine oculis)
- spen (split ends)
- spin (spinster)
- stumps (stumps)
- sty (sprouty)
- svp (seven up)
- tgo (tango)
- ths (thisbe)
- Tsp2A (Tetraspanin 2A)
- unc-5 (unc-5)
- vnd (ventral nervous system defective)
- XNP (XNP)

Identifier: GO:0042063
Synonyms: glial cell generation
Parent terms: is a neurogenesis
Child terms with annotated genes: glial cell migration (35); glial cell differentiation (40); glial cell proliferation (3); glial cell growth (9)
